ZETOMIPZOMIB
Homo sapiens, DGIdb

Targets (4):
- PSMB2 (proteasome 20S subunit beta 2): inhibitor; GuideToPharmacology
- PSMB5 (proteasome 20S subunit beta 5): inhibitor; GuideToPharmacology
- PSMB8 (proteasome 20S subunit beta 8): inhibitor; GuideToPharmacology
- PSMB9 (proteasome 20S subunit beta 9): inhibitor; GuideToPharmacology
